Organism: Xenopus laevis
Source: Gene Ontology annotations
Aspect: biological process
Evidence codes: ISS sequence or structural similarity

Genes annotated directly (1):
- rela.L (RELA proto-oncogene, NF-kB subunit L homeolog): acts upstream of or within, ISS

GO term: cellular response to hydrogen peroxide
Any process that results in a change in state or activity of a cell (in terms of movement, secretion, enzyme production, gene expression, etc.) as a result of a hydrogen peroxide (H2O2) stimulus.
Identifier: GO:0070301
Parent terms: is a cellular response to reactive oxygen species; is a response to hydrogen peroxide
